nuclear mRNA surveillance (GO:0071028)
Caenorhabditis elegans, WormEnrichr library GO Biological Process AutoRIF Predicted zscore

Set type: genes predicted for the term from their co-expression with genes already linked to it

Genes (200):
aap-1 ama-1 ani-1 apc-1 apc-17 apr-1 aspm-1 athp-1 athp-2 atl-1 atm-1 attf-3 B0511.12 bath-34 bltp-2 bmk-1 brf-1 btf-1 C50F2.2 cam-1 capg-1 capg-2 catp-8 ccar-1 ccep-97
cdc-5L cdh-4 cfp-1 cip-2A citk-1 citk-2 cku-70 clsp-1 cpsf-1 cpsf-3 crml-1 ctf-18 cua-1 daf-15 dcap-2 dcr-1 ddb-1 ddx-17 depd-5 dom-3 dpl-1 dpy-28 drsh-1 dsh-2 duo-3
efl-1 emb-5 ergo-1 eri-1 evl-14 F12F6.1 F23D12.2 F26G1.1 F46B6.5 F54B3.1 F55A11.4 F57C9.4 fbxa-206 fcd-2 gcn-2 gei-6 gip-1 gip-2 gldr-2 gon-4 hcf-1 hcp-6 him-1 him-17 hira-1
hrde-4 hrpk-2 hsr-9 icp-1 imb-2 ints-2 isw-1 kin-18 let-363 let-418 let-765 lex-1 lin-13 lin-35 lin-49 mbtr-1 mcd-1 mcm-3AP mcm-4 mcm-7 mel-28 mes-3 mes-4 met-2 mre-11
mtk-1 mtm-3 mtr-4 mus-101 nasp-2 nfi-1 nmy-2 noca-1 nop-1 npp-10 npp-15 npp-21 npp-3 npp-6 npp-8 nrde-1 parg-1 pash-1 patr-1 pcaf-1 pold-1 pole-1 polq-1 prp-18 prp-8
R11D1.1 rad-50 rad-54.L2 rbr-2 rcq-5 rgr-1 rif-1.1 rig-4 rme-6 rod-1 rpb-2 rrf-3 sas-1 sax-2 sdc-1 sdc-3 sec-6 set-2 set-21 set-5 sftb-1 sin-3 smc-3 smc-4 smc-5
smc-6 smg-3 smgl-2 smk-1 smrd-1 snpc-4 soap-1 spd-5 spt-16 spt-5 srgp-1 ssl-1 sumv-1 sur-2 swsn-4 swsn-7 T10B11.8 T16G12.6 T24B8.7 T26A5.2 taf-1 tbck-1 teg-4 tftc-3 thoc-2
tim-1 tlk-1 toe-1 top-2 tra-2 trpp-9 trr-1 ttc-17 ubq-1 ubr-4 ubr-5 unc-40 usp-46 vps-11 W05H9.2 xpo-1 Y110A7A.9 Y119C1A.1 Y24F12A.1 Y50D4A.1 Y77E11A.7 ythc-2 zen-4 ztf-8 zyg-9
